tendon development
Rattus norvegicus, Gene Ontology annotations

The process whose specific outcome is the progression of a tendon over time, from its formation to the mature structure. A tendon is a fibrous, strong, connective tissue that connects muscle to bone or integument and is capable of withstanding tension. Tendons and muscles work together to exert a pulling force.

Identifier: GO:0035989
Parent terms: is a connective tissue development
Child terms with annotated genes: tendon sheath development (1); tendon formation (4)
Aspect: biological process
Evidence codes: IBA biological aspect of ancestor; ISO sequence orthology

Genes annotated directly (4):
- Col11a1 (collagen type XI alpha 1 chain): acts upstream of or within, ISO
- Col5a1 (collagen type V alpha 1 chain): acts upstream of or within, ISO
- Comp (cartilage oligomeric matrix protein): acts upstream of or within, ISO | involved in, IBA
- Scx (scleraxis bHLH transcription factor): involved in, ISO

Further genes annotated to more specific terms (3):
Bmp4, Mkx, Tnmd
